Organism: Canis lupus familiaris
Source: Gene Ontology annotations
Aspect: molecular function
Evidence codes: IBA biological aspect of ancestor; IEA electronic annotation

Genes annotated directly (2):
- SUCLG2: enables, IEA; IBA
- SUCLG1: enables, IEA; IBA

GO term: succinate-CoA ligase (GDP-forming) activity
Catalysis of the reaction: GTP + succinate + CoA = GDP + succinyl-CoA + phosphate.
Identifier: GO:0004776
Parent terms: is a succinate-CoA ligase activity
